Structure: MSppa
Species: Caenorhabditis elegans
Database: WormBase anatomy annotations
Description: embryonic cell
Identifier: WBbt:0006458
Parent terms: is a embryonic cell

Genes expressed here (8):
- egl-18 (Putative transcription factor egl-18): WBPaper00004833
- pha-4 (Defective pharyngeal development protein 4): WBPaper00003134
- hlh-2 (Helix-loop-helix protein hlh-2): WBPaper00002826
- elt-6 (Transcription factor elt-6): WBPaper00004833
- nhr-2 (Nuclear hormone receptor family member nhr-2): uncertain, WBPaper00002779
- gsr-1 (Glutathione reductase, mitochondrial): WBPaper00049591
- hnd-1 (Hand transcription factor 1): WBPaper00040986 | uncertain, WBPaper00006002
- med-1 (GATA-type domain-containing protein): WBPaper00004636

Genes expressed here: WBPaper00040986 (23):
aptf-4 attf-2 B0310.2 die-1 egl-27 F16B12.6 his-72 hlh-1 hmg-11 hsp-3 isw-1 lin-13 lsy-27 med-2 mml-1 moe-3 ref-1 sdc-2 sea-1 skr-8 tbx-11 tbx-35 ZK185.1
